Organism: Homo sapiens
Source: ChEA3 tissue library, adipose
Content: genes co-expressed with the factor in samples of this tissue

Co-expressed genes (300):
GBE1 OXSM ATP5PB MRPL30 MRPS35 ABHD10 KYAT3 ERCC8 TOMM70 RAP1GDS1 CCNG1 TFB2M MRPL50 YARS2 FH PDSS2 HTATSF1P2 RTN4IP1 RMND1 TCAIM COQ2 RP11-229M1.2 MRPS10 GEMIN2 RPP40
AFG3L2 EEF1A1P22 TRMT10C HADHA TMEM135 GRPEL1 PEX19 STYX POLR1E KLHL10 WDR3 DCTN4 XPNPEP1 EI24 PCCB RP11-261C10.8 UPRT LRBA NR1H3 MKRN2 MTFR1 MPC2 FASTKD2 MRPL44 TMX2P1
RHNO1 PSMD10 STARD7 CETN2 EEF1A1P26 COX10 LGALS12 RP11-771F20.1 RPS3AP49 MAIP1 UGT1A4 QRSL1 RPS18P12 VDAC2 RPS3AP6 GTPBP8 DDO HSD17B4 ASS1 OMA1 TALDO1 PPA2 MRPS27 HOXB6 ZNF485
MRPL45 ATL2 CHCHD7 TTC41P AOC2 GPR180 GLYCTK LDAH ALKBH1 ACSF2 HADHB CHCHD3 RTL9 ZYG11B PKD2L1 ETFDH LEKR1 SLC39A9 AQP11 STK32C PRORP CCDC126 RXRG DDX28 SUCLA2P1
SDHAF4 PEX7 APTX PRELID3B PRKAR2A PDSS1 RP11-587D21.1 SLC9A6 ACY1 RP11-697E2.6 CTB-1048E9.7 SDHB C1QBP RHOT1 FASTKD5 SETD9 LYPLA1 COQ3 RPL21P18 CIAPIN1 RWDD2B ETFA MRPS16 RP11-500M8.7 GLRX2
STK39 TOMM5 RBMXL1 PANK1 MTRNR2L4 ZNF416 ALAS1 CHP1 CCDC43 CCDC24 HACD1 HSPA8P8 GFM2 PLA2G10 AASDH NRCAM CYCSP45 FASTKD1 NDUFB5 MRPS36P1 DDIT4L PCK1 THNSL1 ATP6V1D RPS3AP44
INTS13 TRIAP1 IDH1 PAX3 FAHD1 BNIP1 MIEF1 PPIAP29 HSDL2 PUS3 FAR2 BZW1P2 MRPL19 TMX2 FBXO8 NHLRC1 VMA21 FARS2 GAS2L2 ANO10 LIAS GLUD1 IARS2 TEFM RPS2P32
STK26 NECAP1 COPS3 MANEA HAVCR1 DNAI3 RP11-557J10.3 ATP5F1AP2 FNDC4 EEF1A1P28 RP11-278L15.6 RP11-234B24.6 POT1 EARS2 CITED1 RPL7P16 NKIRAS1 SLC66A1LP STEEP1 TRIM61 MRPL1 TXNL1 EEF1A1P42 RP11-1113L8.6 CFAP300
HARBI1 TMEM69 LNP1 C1orf50 C1orf53 MTCH2 MRM3 VANGL1 RP11-1012A1.4 ORC5 ZNF132 RP11-80H5.5 LETM1P2 MRPL37 ACSL5 MRPL47 DNAJC28 SLC25A1 MCTS1 STAR CTD-2063L20.1 UROS RP3-522P13.1 KCNK7 NDUFAF1
GATC MSL3B RP11-573D15.1 LRRN4CL OLAH SAMM50 ATP5PD LARS2 TIMM22 PPIL1 SLC25A17 TRPM1 SLC2A6 RP11-463D19.2 ACAT2 CASP7 FERRY3 MRPS30 TRUB1 LZIC PRPH2 SPATA31H1 SLC25A20 ZW10 STOM
PDE1B HMGCL UHMK1 ALDH1B1 SLC67A2 PRMT3 CLPB SLC25A52 RPS3AP5 PAFAH2 NSDHL ISCA1 GSTZ1 DNAJC25-GNG10 FASTKD3 ARHGAP20 UQCRC2 ITIH1 RP11-343H5.4 IFI27L1 TOMM22 OSBPL11 SGO1 SMIM3 FBXO46
AK4P1 LNPK TPI1P2 COA3 TMLHE FCRLB FAM151A TMT1A MTRNR2L5 GRSF1 NANP PARS2 PRPSAP2 IMMT MED20 SFXN4 MICU1 ACAA2 RP11-395P16.1 RARS2 RP11-330L19.1 KRT10-AS1 NUDT4B NUDT4P2 ALDH9A1

Transcription factor: SOHLH2 (spermatogenesis and oogenesis specific basic helix-loop-helix 2)
